Cell type: Tumor-initiating stem cell(tSC), Skin, Squamous cell carcinoma(SCC)
Species: Mus musculus
Database: CellMarker 2.0
Papers: Adaptive Immune Resistance Emerges from Tumor-Initiating Stem Cells. Cell 2019 (PMID 31031009)
Tissue: Skin
Condition: Squamous cell carcinoma(SCC)

Marker genes (3):
- Cd44 (CD44 antigen): experiment (PMID 31031009)
- Cd34 (CD34 antigen): experiment (PMID 31031009)
- Sox9 (SRY (sex determining region Y)-box 9): experiment (PMID 31031009)
